Organism: Homo sapiens
Source: Harmonizome dataset GDSC Cell Line Gene Expression Profiles
Set type: cell line
Association: gene-cell line associations by differential expression of gene across cell lines
Measurement: gene expression by microarray

High expression (163):
GDPD2, SCIN, BZW2, HSPBAP1, SEPTIN8, SCUBE2, DSG1, ATF1, RP2, OR2B6, H2BC17, LAMB4, PLAC4, TFRC, SNN, KIF22, NUP153, TNNI2, TCEAL9, ERAP1, MANBA, ABCG2, PPP2R3A, SPRR3, GJA5,
KRT1, PAGE4, RASL11B, PPP4C, SSX2, USP1, DSC3, ZNF350, CYB5R1, TNNT3, INHA, FMR1, PCDH1, TCEAL4, FRMD4A, DECR1, LITAF, CAPN6, CREG1, BCAR3, WDR37, PPIA, ZNF331, ITSN2, GNAQ,
SLC38A2, OSGIN2, PPY2P, VGLL1, SRCAP, ARPC2, EMP2, ADRA1B, RAD23B, TMEM45A, TMEM40, ZNF747, SAP30L, PTPN3, DHX16, OR7A17, INSL4, SSX3, CLEC4M, PCNA, ZNF702P, OSBPL11, PERP, CDC42SE1, MDC1,
MPZL2, GAGE7, TNFAIP8, CISD1, MAT2B, MRPS18B, ZFAND5, NME6, PPCS, GAGE3, LUZP2, VWA5A, ATP6V1B1, CLEC1A, RHOBTB3, HSD3B1, MAGOH, EBNA1BP2, ZNF292, TGFBR3, NUP160, NR2C2, TREML2, SNCG, LIMA1,
UPK1B, S100A7, GRAMD1C, GRAMD2B, GSK3B, ITGAM, CTPS1, ADRB2, MEGF9, DEK, EIF4G2, VGLL3, SSX5, ANKRD10, TUFT1, OSBP2, ZBED2, CD55, DRAM1, EXPH5, BICDL1, TOPBP1, ANO3, FBN2, KLF4,
SATL1, NEURL1, H2AZ1, LTBP1, LCMT1, MSX2, TFG, TARS1, MOG, MPZL1, TAP2, ABCD3, SIGLEC6, HRAS, CTDSPL, CCHCR1, OGFRL1, TLR3, POLI, RMI1, CYP1A1, PHTF2, MAGEA8, CTSD, DAG1,
SOS1, DNTTIP2, IRF6, CLEC16A, CDSN, LATS1, GMEB1, PLCL2, ADAMTSL4, FOLR3, FCGR3B, IL3, FAM111A

Low expression (212):
CCNJ TTC3 ST3GAL2 CYP2D6 FTL FAM120A TBX19 NMT2 CLPB MRPS35 ADD3 FNBP1 RNF130 APBA2 FBXL2 AGAP2 ZNF516 STEAP1 PRKAG2 USP3 RUVBL2 GPI POLG2 MAP6D1 FAM117A
CD3D COX15 CRTC1 PITPNC1 TBCB DIPK1A ABCC5 POLR2I STRADA QPCTL ADA NDUFA3 ABCD4 PIP4K2A TMCC2 RPL28 HOMER1 RNF8 MARCHF3 RNF2 NSF SH3BGR COX6B1 CADM3 HIPK2
PRKD2 CD320 NDUFAF1 SCAND1 PPM1H ERCC2 SLC1A7 MACO1 KPTN PSMD8 SLC19A1 CHST12 C5 LILRB2 ABR CUEDC2 CD70 WWC2 CYP2E1 PIK3R1 PARL RGS19 QTGAL HOXB5 PPP6R1
FAM234B SACS POLDIP3 SMARCD3 CSNK2A2 GRK5 IL16 RABGGTA CBX4 GTF2F1 TXNRD2 SPEG BLTP2 PDE6C YARS2 TMEM160 TFPT IFT22 FCN2 HIF1AN SYP CHUK SERPINB9 MARCHF2 MRC2
RING1 LY6H STMN3 CCDC40 NKX3-2 RGL1 MC1R SAP130 GPR3 ERGIC2 LPCAT4 ST6GAL1 RABAC1 MAPKAPK2 MPI TP53I11 MSN CSNK1D TNS2 NID1 SELENOW POLR3G FBXL8 CAPRIN2 LIN7B
ADRA2C BCS1L MEA1 PAPOLA RGS9 SATB2 PAK1 MRPL12 COL19A1 SLC12A6 ISCU CNR2 SCAMP4 NFU1 PRPS1 ITPKB GCNT2 ZNF749 AARSD1 DDX42 MFGE8 ARR3 RAB29 PRSS3P2 NTRK2
VPS52 DCAF7 COL18A1 PRR4 HPCAL1 CLDN15 TTTY1 SRP14 ST3GAL5 CHST1 STRN4 RPH3AL DYNC2LI1 IQCC ACTR3B NDUFA13 PADI1 PLEKHO2 MVB12B FSCN3 ST8SIA3 MTERF4 ACOT8 ARID1A GGA3
EPB41L3 GABBR1 TACO1 DYRK4 ARHGEF3 ABL1 NDUFB11 PRELP EPB41L5 SUPT5H PON1 PAM16 PRRC2A ISOC2 VPS8 CCDC88C DIP EDAR SNX10 JAK3 UBXN8 MMACHC PRPF31 MEF2B SPTBN5
ICAM4 TRIB2 IDH1 PLEKHB2 NDUFB7 UNC13A PIP5K1C CINP SUPT6H STK25 WFDC2 WNT10B

Gene set: HT-1376
